# TG(14:0/22:5(4Z,7Z,10Z,13Z,16Z)/22:1(13Z))

Organism: Homo sapiens
Source: Harmonizome dataset HMDB Metabolites of Enzymes
Set type: metabolite
Association: protein-metabolite associations by manual literature curation
Measurement: association by literature curation

Genes (34):
- APOA1 (apolipoprotein A1)
- APOA4 (apolipoprotein A4)
- APOA5 (apolipoprotein A5)
- APOB (apolipoprotein B)
- APOC3 (apolipoprotein C3)
- APOE (apolipoprotein E)
- CD36 (CD36 molecule (CD36 blood group))
- CEL (carboxyl ester lipase)
- CES1 (carboxylesterase 1)
- CETP (cholesteryl ester transfer protein)
- CPT1A (carnitine palmitoyltransferase 1A)
- CPT1B (carnitine palmitoyltransferase 1B)
- CPT2 (carnitine palmitoyltransferase 2)
- DGAT1 (diacylglycerol O-acyltransferase 1)
- DGAT2 (diacylglycerol O-acyltransferase 2)
- LIPA (lipase A, lysosomal acid type)
- LIPC (lipase C, hepatic type)
- LIPE (lipase E, hormone sensitive type)
- LIPF (lipase F, gastric type)
- LIPG (lipase G, endothelial type)
- LPL (lipoprotein lipase)
- MGLL (monoglyceride lipase)
- MOGAT1 (monoacylglycerol O-acyltransferase 1)
- MOGAT2 (monoacylglycerol O-acyltransferase 2)
- MOGAT3 (monoacylglycerol O-acyltransferase 3)
- MTTP (microsomal triglyceride transfer protein)
- P4HB (prolyl 4-hydroxylase subunit beta)
- PLB1 (phospholipase B1)
- PNLIP (pancreatic lipase)
- PNLIPRP1 (pancreatic lipase related protein 1)
- PNLIPRP2 (pancreatic lipase related protein 2 (gene/pseudogene))
- PNPLA3 (patatin like domain 3, 1-acylglycerol-3-phosphate O-acyltransferase)
- PNPLA4 (patatin like domain 4, phospholipase and triacylglycerol lipase)
- SLC27A1 (solute carrier family 27 member 1)

Link: http://www.hmdb.ca/metabolites/HMDB42734
